GO term: unfolded protein holdase activity
Species: Bos taurus
Database: Gene Ontology annotations
Description: A protein carrier activity that binds to a protein in an unfolded state and escorts it to an acceptor molecule or to a specific location. The unfolded protein carrier prevents aggregation of the target protein while its being delivers to its final destination.
Identifier: GO:0140309
Synonyms: holdase; holdase-carrier chaperone; unfolded protein carrier activity
Parent terms: is a protein carrier activity
Aspect: molecular function
Evidence codes: IEA electronic annotation

Genes annotated directly: enables, IEA (8):
AIP, DNAJB11, PFDN2, PFDN5, PFDN6, TIMM10, TIMM9, TTC1
